Organism: Homo sapiens
Source: DSigDB
Evidence: approved drug, PubChem bioassay activity

Targets (8):
- ADRB1 (adrenoceptor beta 1): IC50 1.4434 uM
- ADRB2 (adrenoceptor beta 2): IC50 0.4339 uM
- AR (androgen receptor): Potency 33.4915 uM
- CYP1A2 (cytochrome P450 family 1 subfamily A member 2)
- CYP2C19 (cytochrome P450 family 2 subfamily C member 19)
- CYP2C9 (cytochrome P450 family 2 subfamily C member 9)
- CYP2D6 (cytochrome P450 family 2 subfamily D member 6 (gene/pseudogene))
- CYP3A4 (cytochrome P450 family 3 subfamily A member 4)

Compound: sotalol
